NKX3-2 human tf ARCHS4 coexpression
Homo sapiens, Enrichr library ARCHS4 TFs Coexp

Set type: genes whose expression correlates most with the named gene across public RNA-seq samples
Resource: http://amp.pharm.mssm.edu/archs4

Genes (299):
EIF4E2 MAZ DAP ROR2 RAD51AP1P1 YWHAQP6 JUN KIAA1217 RPL8 FXYD6-FXYD2 DCBLD1 CRISPLD2 RPS16 ARL6IP1P3 COL11A1 MRPS31P4 MXRA5Y RSAD2 CARF RP11-368M16.3 CTHRC1 MXRA5 IFITM3 RPL34 INTS6
COL1A1 FOXD1 CES5AP1 H2AX TICRR STAT2 MROH9 PES1 SPARC RHOJ APOLD1 MRPL12 UBE2M IFI44L RP11-162A12.3 IRAK1 TCTN3 SSRP1 CDKN2A PDGFRL RPL7P52 ATAD3A RP11-528A10.1 ASPN SNF8
AC073310.4 ZNF250 MAGOH2P RP11-125H8.1 ZNF90P1 FOXK2 ATP6V1G2-DDX39B HOXB4 PPP1R14B AC010878.3 STEAP1 CMPK2 COX4I2 RP11-8J23.1 HNRNPL THAP12P8 LMNB2 KLKP1 SYS1-DBNDD2 SFRP4 DVL2 U2AF2 KPNB1 MOCOS RHOC
BICDL2 HNRNPCL1 FANCE TRPV3 RPL30 TNN FOXO3B ZNF703 NKX2-4 SRPX2 C1QTNF5 RNF40 KIFC1 TUBA1C SP100 KCTD9P4 AL589743.1 ANGPTL2 RPL23AP52 RAB31 RPL9 PRPF19 CTA-963H5.5 FAM204BP KDM5C
RABL6 C15orf40 TMEM74B GSK3B GGTA2P HSPA1A ACTN4 PSME3 PPIC PLXDC1 RP11-364P2.2 GRIP2 DCN IRF2BP1 RIGI TMSB10 SENP3 USP41P EPHA2 CTB-50L17.10 DCDC2B SKA2P1 C5orf46 COPZ2 EIF4G1
RP11-90H3.1 DDX60 MFAP2 B3GALNT1P1 MUSTN1 INCENP RP11-432B6.3 APOL2 PCNX4 GDI2P1 MNS1 CCN1 LGALS1 DMAC2 AC037459.4 DNAJB4 E2F1 IER5L NONO GBA1 PRRX1 RP3-405J10.2 HCG4 RERGL POSTN
ADAMTSL5 PTP4A1P3 FLJ42102 CDH11 PTPN23 LUM RAC3 ST13P13 SYDE1 AZI2 FOXM1 RP11-166B2.1 RP11-557J10.3 PTGFRN YBX1 MFSD8 GIPR DNAJB1 ZNF300P1 OR6W1P NELFCD PPIB HERPUD2 NBPF10 FZD6
TWIST1 NTMT1 SLITRK3 PRKAG1 BTBD18 MPZL1 KCNJ8 SRSF10P1 BATF3 DBIL5P ENTREP3 EZH2P1 CSNK1E HIGD1B FOXF2 RP11-1137G4.4 CH507-396I9.7 GPR107 SPDYE22P GNAT2 RP11-115C21.4 RP11-5N19.3 GPX8 ZNF598 RRAS
KHSRP CCDC3 RNF212B AC240274.1 ING1 BEND3P1 CHAT RPL7L1P3 MLST8 ALYREF ZNF503 ATP5MF-PTCD1 SLC25A10 ANTXR1 FTH1P1 LOX RP11-1012A1.7 BAG6 NR2F1 PMP22 FOSL1P1 MMP13 ANKRD16 RP11-815J4.6 ZNF807P
WTAPP1 CTSK FRMD5 PIK3R2 RPS3P2 PDGFC RP11-446E24.4 ATP5PBP1 LRCOL1 AGPAT1 KIRREL1 RP11-560B16.5 RP11-468E2.1 COL10A1 SKINT1L TBX5 CLRN1 CBLIF AZIN2 MAP7D3 RP11-561C5.4 HMG20B CTC-281F24.2 CCL11 GRIN2D
HES1 NID1 HDAC1 RP11-181D18.4 CCM2L CARNMT1 MTX1 EEF2 TMED7-TICAM2 NME2 RP11-203L2.3 LRIG3 RPL12P16 ZNF593 CCDC126 CALD1 NT5DC2 MT-ATP8 TERF2 CDT1 CRYGN FOXC1 PKM HMSD H3-7
IL12A PDSS2 TTC4 C1QTNF3 CTA-268H5.9 RAB4B-EGLN2 NOX4 HNRNPUL1 RP13-685P2.8 RFPL3S UBE2F-SCLY HEXIM1 CREM BOP1 NAF1 CNIH3 BCHE ARL4D VWFP1 RP11-241F15.1 AKT1S1 GBP1 CHRNA6 UBE2S
